GO term: CRLF-CLCF1 complex
Species: Gallus gallus
Database: Gene Ontology annotations
Description: A heterodimeric protein complex that is composed of cardiotrophin-like cytokine factor 1 (product of the CLCF1 gene) and cytokine receptor-like factor 1 (product of the CRLF gene) and is secreted into the extracellular space. The CRLF-CLCF1 complex is a ligand for the ciliary neurotrophic factor (CNTF) receptor complex.
Identifier: GO:0097058
Parent terms: is a extracellular protein-containing complex
Aspect: cellular component
Evidence codes: IBA biological aspect of ancestor; IEA electronic annotation

Genes annotated directly (1):
- CLCF1 (cardiotrophin-like cytokine factor 1): part of, IBA; IEA
